Organism: Mus musculus
Source: Enrichr library MGI Mammalian Phenotype Level 4 2024
Set type: genes associated with a phenotype
Resource: http://www.informatics.jax.org/

Genes (15):
- Adrm1 (adhesion regulating molecule 1 26S proteasome ubiquitin receptor)
- Cort (cortistatin)
- Cpe (carboxypeptidase E)
- Fgf21 (fibroblast growth factor 21)
- Foxa1 (forkhead box A1)
- Ghr (growth hormone receptor)
- Hnf1a (HNF1 homeobox A)
- Htr2c (5-hydroxytryptamine (serotonin) receptor 2C)
- Igf1 (insulin-like growth factor 1)
- Lmna (lamin A)
- Mex3c (mex3 RNA binding family member C)
- Ggt1 (gamma-glutamyltransferase 1)
- Sst (somatostatin)
- Stat5b (signal transducer and activator of transcription 5B)
- Zmpste24 (zinc metallopeptidase, STE24)

Set: Increased Circulating Growth Hormone Level MP:0005123
